microRNA set: GO0031536 positive regulation of exit from mitosis
Species: Homo sapiens
Database: miEAA, miRWalk GO mature

microRNAs (27):
hsa-miR-615-3p, hsa-miR-155-5p, hsa-miR-335-5p, hsa-miR-1226-3p, hsa-miR-17-5p, hsa-miR-16-5p, hsa-miR-193b-3p, hsa-miR-24-3p, hsa-let-7b-5p, hsa-miR-30c-5p, hsa-miR-93-5p, hsa-miR-425-5p, hsa-miR-744-5p, hsa-miR-633, hsa-miR-149-5p, hsa-miR-203a-3p, hsa-miR-101-3p, hsa-miR-708-5p, hsa-miR-10a-5p, hsa-miR-671-5p, hsa-miR-140-3p, hsa-miR-1301-3p, hsa-miR-196a-5p, hsa-miR-542-3p, hsa-miR-20a-5p,
hsa-miR-484, hsa-miR-21-5p
